Abnormality of the abdominal wall
Homo sapiens, DisGeNET, all sources

UMLS: C4021664
Class: Anatomical Abnormality

Score 0.3 or more (1):
- SUZ12 (SUZ12 polycomb repressive complex 2 subunit)

Score 0.1 to 0.3 (16):
APC, BCS1L, COL2A1, CTNNB1, FAH, FUCA1, HLA-DQA1, HLA-DQB1, HSPG2, INSR, PITX2, USP9X, CHST3, B3GAT3, IFT122, DDRGK1
